glycerol-3-phosphate dehydrogenase [NAD(P)+] activity
Pseudomonas aeruginosa PAO1, Gene Ontology annotations

Catalysis of the reaction: sn-glycerol 3-phosphate + NAD(P)+ = glycerone phosphate + NAD(P)H + H+.

Identifier: GO:0047952
Synonyms: glycerol phosphate dehydrogenase (nicotinamide adenine dinucleotide (phosphate)) activity; glycerol-3-phosphate dehydrogenase (NAD(P)+) activity
Parent terms: is a oxidoreductase activity, acting on the CH-OH group of donors, NAD or NADP as acceptor
Child terms with annotated genes: glycerol-3-phosphate dehydrogenase (NAD+) activity (1); glycerol-3-phosphate dehydrogenase (NADP+) activity (1)
Aspect: molecular function
Evidence codes: IBA biological aspect of ancestor; IEA electronic annotation

Genes annotated directly (1):
- gpsA (glycerol-3-phosphate dehydrogenase): enables, IEA; IBA
